DNA-(abasic site) binding
Sus scrofa, Gene Ontology annotations

Binding to a DNA site that has neither a purine nor a pyrimidine base. Apurinic sites can form spontaneously or when DNA glycosylase removes a damaged base.

Identifier: GO:0140431
Synonyms: DNA AP site binding; DNA-(apurinic site/apyrimidinic site) binding
Parent terms: is a damaged DNA binding
Aspect: molecular function
Evidence codes: IBA biological aspect of ancestor; IEA electronic annotation

Genes annotated directly (2):
- HMCES (5-hydroxymethylcytosine binding, ES cell specific): enables, IBA; IEA
- APEX1 (apurinic/apyrimidinic endodeoxyribonuclease 1): enables, IEA
